# Ascariasis

Organism: Homo sapiens
Source: Harmonizome dataset DisGeNET Gene-Disease Associations
Set type: disease
Association: gene-disease associations curated from genetic association studies
Measurement: genetic association by data aggregation from genome-wide association and other genetic association studies

A parasitic helminthiasis infectious disease that involves infection of the intestine with the nematode Ascaris lumbricoides. Larvae migrating through the lungs cause cough, wheezing and hemoptysis. Bowel or biliary obstruction causes cramping abdominal pain, nausea, and vomiting. Peritonitis, enlargement of the liver or spleen, toxicity and pneumonia are observed when larvae get into the portal circulation. (Human Disease Ontology, DOID_456)

Genes (3):
- GOT2 (glutamic-oxaloacetic transaminase 2)
- IFNG (interferon gamma)
- STAT6 (signal transducer and activator of transcription 6)

Link: https://www.disgenet.org/browser/0/1/0/C0003950
